GO term: negative regulation of canonical Wnt signaling pathway
Species: Macaca mulatta
Database: Gene Ontology annotations
Description: Any process that decreases the rate, frequency, or extent of the Wnt signaling pathway through beta-catenin, the series of molecular signals initiated by binding of a Wnt protein to a frizzled family receptor on the surface of the target cell, followed by propagation of the signal via beta-catenin, and ending with a change in transcription of target genes.
Identifier: GO:0090090
Synonyms: negative regulation of canonical Wnt receptor signaling pathway; negative regulation of canonical Wnt receptor signalling pathway; negative regulation of canonical Wnt-activated signaling pathway; negative regulation of Wnt receptor signaling pathway through beta-catenin
Parent terms: is a negative regulation of Wnt signaling pathway; is a regulation of canonical Wnt signaling pathway
Regulates: negatively regulates canonical Wnt signaling pathway
Aspect: biological process
Evidence codes: IBA biological aspect of ancestor; IEA electronic annotation; ISS sequence or structural similarity

Genes annotated directly (2):
- SOX9 (SRY-box transcription factor 9): involved in, ISS
- SFRP4 (secreted frizzled related protein 4): involved in, IEA; ISS

Genes annotated directly: involved in, IEA; IBA (7):
AXIN1, AXIN2, CSNK1A1, NPHP4, STK3, STK4, TLE3

Genes annotated directly: involved in, IBA; IEA (21):
- TLE2 (TLE family member 2, transcriptional corepressor)
- SOX17 (SRY-box transcription factor 17)
- PTPRO (protein tyrosine phosphatase receptor type O)
- APC2 (APC regulator of WNT signaling pathway 2)
- MCC (MCC regulator of WNT signaling pathway)
- TMEM131L (transmembrane 131 like)
- TCF7L2 (transcription factor 7 like 2)
- DKK2 (dickkopf WNT signaling pathway inhibitor 2)
- DACT3 (dishevelled binding antagonist of beta catenin 3)
- DRAXIN (dorsal inhibitory axon guidance protein)
- DAB2 (DAB adaptor protein 2)
- OTUD5 (OTU deubiquitinase 5)
- ZNRF3 (zinc and ring finger 3)
- DKK3 (dickkopf WNT signaling pathway inhibitor 3)
- APC (APC regulator of WNT signaling pathway)
- LRP4 (LDL receptor related protein 4)
- DACT1 (dishevelled binding antagonist of beta catenin 1)
- TMEM170B (transmembrane protein 170B)
- TMEM88 (transmembrane protein 88)
- DKK1 (dickkopf WNT signaling pathway inhibitor 1)
- EMD (emerin)

Genes annotated directly: involved in, IBA (15):
A0A1D5RI02, CHD8, CSNK1A1L, DKK4, DKKL1, FRMD8, LOC706619, LZTS2, NOTUM, TLE1, TLE6, TLE7, TMEM278, TPBG, TPBGL

Genes annotated directly: involved in, IEA (61):
- LATS2 (large tumor suppressor kinase 2)
- RUVBL2 (RuvB like AAA ATPase 2)
- NPHP3 (nephrocystin 3)
- EGR1 (early growth response 1)
- IGFBP4 (insulin like growth factor binding protein 4)
- GLI3 (GLI family zinc finger 3)
- SFRP5 (secreted frizzled related protein 5)
- DDIT3 (DNA damage inducible transcript 3)
- AMFR (autocrine motility factor receptor)
- FZD6 (frizzled class receptor 6)
- MESP1 (mesoderm posterior bHLH transcription factor 1)
- NKD2 (NKD inhibitor of WNT signaling pathway 2)
- DAB2IP (DAB2 interacting protein)
- JADE1 (jade family PHD finger 1)
- GREM1 (gremlin 1, DAN family BMP antagonist)
- NKD1 (NKD inhibitor of WNT signaling pathway 1)
- CLSTN1 (calsyntenin 1)
- WWTR1 (WW domain containing transcription regulator 1)
- SOX10 (SRY-box transcription factor 10)
- AMER1 (APC membrane recruitment protein 1)
- TMEM64 (transmembrane protein 64)
- CTNNB1 (catenin beta 1)
- BICC1 (BicC family RNA binding protein 1)
- BMP2 (bone morphogenetic protein 2)
- APOE (apolipoprotein E)
- INVS (inversin)
- SFRP1 (secreted frizzled related protein 1)
- IGFBP2 (insulin like growth factor binding protein 2)
- PFDN5 (prefoldin subunit 5)
- FERMT1 (FERM domain containing kindlin 1)
- IGFBP1 (insulin like growth factor binding protein 1)
- AMER2 (APC membrane recruitment protein 2)
- SNAI2 (snail family transcriptional repressor 2)
- GSK3B (glycogen synthase kinase 3 beta)
- WNT11 (Wnt family member 11)
- LATS1 (large tumor suppressor kinase 1)
- LMBR1L (limb development membrane protein 1 like)
- UBAC2 (UBA domain containing 2)
- PRICKLE1 (prickle planar cell polarity protein 1)
- MAD2L2 (mitotic arrest deficient 2 like 2)
- CCDC88C (coiled-coil domain containing 88C)
- LIMD1 (LIM domain containing 1)
- KREMEN1 (kringle containing transmembrane protein 1)
- NHERF1 (NHERF family PDZ scaffold protein 1)
- PTPRU (protein tyrosine phosphatase receptor type U)
- CTNNBIP1 (catenin beta interacting protein 1)
- SFRP2 (secreted frizzled related protein 2)
- CYLD (CYLD lysine 63 deubiquitinase)
- RBMS3 (RNA binding motif single stranded interacting protein 3)
- GLI1 (GLI family zinc finger 1)
- SOST (sclerostin)
- MDK (midkine)
- CDON (cell adhesion associated, oncogene regulated)
- SHISA6 (shisa family member 6)
- NOG (noggin)
- STK11 (serine/threonine kinase 11)
- FRZB (frizzled related protein)
- PRKN (parkin RBR E3 ubiquitin protein ligase)
- SOX13 (SRY-box transcription factor 13)
- SDHAF2 (succinate dehydrogenase complex assembly factor 2)
- WNT5A (Wnt family member 5A)
